GO term: glomerular capillary formation
Species: Danio rerio
Database: Gene Ontology annotations
Description: The process that gives rise to a glomerular capillary. This process pertains to the initial formation of a structure from unspecified parts.
Identifier: GO:0072104
Parent terms: is a angiogenesis; part of glomerulus vasculature morphogenesis
Child terms with annotated genes: metanephric glomerular capillary formation (1)
Aspect: biological process
Evidence codes: IMP mutant phenotype

Genes annotated directly (1):
- myh9a (myosin, heavy chain 9a, non-muscle): acts upstream of or within, IMP PMID:21849970

Further genes annotated to more specific terms (1):
- tcf21 (transcription factor 21)
